Gene set: Decreased Tumor Necrosis Factor Secretion MP:0008561
Species: Mus musculus
Database: Enrichr library MGI Mammalian Phenotype Level 4 2024
Set type: genes associated with a phenotype
Resource: http://www.informatics.jax.org/

Genes (100):
Adora3, Apoe, Azi2, Ccar2, Ccr1, Ccr6, Cd14, Cd19, Cd1d1, Clec4d, Clec4n, Clic4, Ccr4, Cnpy3, Coro1a, Cul5, Cxcl5, Cr2, Dhx58, Lbp, Elane, Fads1, Fastk, Fcer1g, Ffar2,
Gpr65, Hcfc2, HLA-DQB1, Ido2, Ifi204, Ifit2, Ifnar1, Ifnb1, Ifngr1, Ikbkg, Il18, Il1b, Il1r1, Irak2, Irak4, Irf5, Itgax, Klrc1, Lgmn, Lta, Ly96, Map3k8, Mapkapk2, Marchf1, Mavs,
Mir155, Mmp7, Myd88, Nfatc2, Nfkb1, Nfkbib, Nme1-nme2, Nod1, Nox4, Pde4b, Peli1, Pi4ka, Pigr, Pla2g2d, Pla2g4a, Plcg2, Prkce, Rasgrf2, Retnlb, Rhbdf2, Sash3, Cd36, Selenok, Sgms1, Spp1,
Sh3bp2, Siglec1, Slc15a4, Stim1, Syk, Ticam1, Ticam2, Timd4, Tirap, Tlr1, Tlr2, Tlr3, Tlr4, Tlr6, Tlr7, Tlr9, Tnf, Tnfrsf14, Tollip, Traf6, Tril, Trim8, Unc93b1, Usp20, Vav1
